Organism: Homo sapiens
Source: DisGeNET, all sources
Class: Disease or Syndrome

Score 0.1 to 0.3 (13):
NPM1 NUMA1 PML PRKAR1A RARA STAT3 STAT5B ZBTB16 BCOR NABP1 TBL1XR1 FIP1L1 IRF2BP2

Score below 0.1, mostly text-mined (8):
CYP2C9, IRF8, SERPINA1, THPO, TPMT, XPR1, VKORC1, SAMD9L

Disease: Diffuse alveolar hemorrhage
UMLS: C4476767
